Disease: spinocerebellar ataxia 36
Species: Caenorhabditis elegans
Database: Alliance of Genome Resources disease annotations
Description: An autosomal dominant cerebellar ataxia that is characterized by progressive ataxia, dysarthria, hyperreflexia, sensiorineural hearing loss and muscle atrophy, has material basis in mutation in the NOP56 gene.
Identifier: DOID:0050983
Synonyms: SCA36; spinocerebellar ataxia type 36
Parent terms: is a autosomal dominant cerebellar ataxia
Evidence codes: IEA electronic annotation

Associated genes (1):
- nol-56 (Nucleolar protein 56): implicated via orthology, IEA based on NOP56 (Hsa)
